# gastric inhibitory polypeptide receptor binding

Organism: Homo sapiens
Source: Gene Ontology annotations
Aspect: molecular function
Evidence codes: IPI physical interaction

Binding to a gastric inhibitory polypeptide receptor.

Genes annotated directly (2):
- GCG (glucagon): enables, IPI with GIPR PMID:17715056
- GIP (gastric inhibitory polypeptide): enables, IPI with GIPR PMID:17715056; IPI with GIPR PMID:26572091

Identifier: GO:0031767
Parent terms: is a G protein-coupled receptor binding
